GO term: 17-alpha,20-alpha-dihydroxypregn-4-en-3-one dehydrogenase [NAD(P)+] activity
Species: Danio rerio
Database: Gene Ontology annotations
Description: Catalysis of the reaction: NAD(P)+ + 17-alpha,20-alpha-dihydroxypregn-4-en-3-one = NAD(P)H + H+ + 17-alpha-hydroxyprogesterone.
Identifier: GO:0047006
Synonyms: 17-alpha,20-alpha-dihydroxypregn-4-en-3-one dehydrogenase activity
Parent terms: is a steroid dehydrogenase activity, acting on the CH-OH group of donors, NAD or NADP as acceptor
Aspect: molecular function
Evidence codes: IDA direct assay

Genes annotated directly (1):
- cyp17a1 (cytochrome P450 family 17 subfamily A member 1): enables, IDA PMID:25533464
